Transcription factor: ZBTB9 (zinc finger and BTB domain containing 9)
Species: Homo sapiens
Database: ChEA3 tissue library, urinary
Content: genes co-expressed with the factor in samples of this tissue

Co-expressed genes (300):
PPIL1 BYSL STRAP ALKBH1 KPNA2 RAN CLP1 PSMD3 GPR19 CCNB2 SAE1 LRR1 TUBB WDR46 BTF3L4P2 SKA3 DAXX UNG CDCA5 MAP6D1 XRCC6 KARS1 PPP2R5D ACAT2 KIF2C
CDC25C ERAL1 ILF2 EIF5A SLC5A6 PTGES3 MAD2L1BP ZNF416 ATIC RPA1 RMI2 MRPL10 PHF5A CENPQ STIP1 EIF3B DSCC1 PRMT1 LRRC42 BCL2L12 CDCA8 CIAPIN1 KIFC1 ENOPH1 MAD2L2
DPH2 PREP TUBG1 AAR2 ZWILCH ORC1 AURKA CCT8 USP39 POC1A FEN1 EMC8 EIF4H BUD13 NT5DC2 SF3A3 VTA1 SNRPC HSP90AB1 CCNA2 YWHAH CDC20 SMYD5 SEPHS1 KNSTRN
SPINDOC TIMM23 HSPE1-MOB4 EEF1A1 PLK1 NUDT11 BUB1 EIF4A3 PHF13 FBL SAAL1 NUP93 CCT6A DOLPP1 TSN BUB1B WBP11 UBR7 SET RRP9 MRM2 AATF MCMBP CCNB1 PSMD1
RP11-73M18.2 ABCF1 MRPL45 PAICS PIMREG TXNDC12 CENPH PPM1G CDC23 DDIAS SNRPA CDC34 EFTUD2 PSMB2 CCT7 CCT5 CLPSL2 ZW10 TEAD4 MAPRE1 GAPDH DCUN1D5 LSM2 MTFR2 ERH
PPP4C DDX28 TFDP1 FOXA3 SNRPB SNRNP40 HNRNPAB EIF2S1 SACK1D PSMD10 TMEM74 TIGD3 OIP5 CCT4 SLBP CDCA4 CSE1L HCCS PRMT5 MSH2 RAD51 GSPT1 ZBTB12 EID2 TAF5
C4orf46 KIF20A ICMT FAM241B PGAM1 NOLC1 FARSB NRM SUPT16H BANF1 JPT2 PPP1CC RAE1 LMNB1 THAP10 METTL13 CCKBR BAK1 NCAPH C9orf40 IMPDH2 UTP18 HDAC3 UBE2C PSRC1
LRRC59 CENPA CMAS PSMA1 HMGA1 DNAAF5 SGTA WDHD1 UBE2S NDC1 SMG8 HMBS KLHDC3 RTCB ASF1B PTTG1 TCP1 MED20 EIF2S2 ALYREF SMARCD1 TACC3 RFXAP NELFE JPT1
RP11-554D14.2 CDC6 RTN4IP1 KIF4A AIMP2 GEMIN4 PPM1J NUFIP1 WDCP WDR5 CDC123 NUDT15 COPS3 HGH1 TRIM28 MCM6 C10orf88 ABT1 NOP2 CCT3 SRP68 MASTL YWHAE FANCG CDK4
TUBB4B KDM1A CCNJ NCAPG2 RUMY4 NMT1 RLN2 RUMY2 IFT52 TAF11 ADISSP RTN3 MCM3 UBE2V1 SSRP1 RCC2 PIGW NUDCD1 PRPS1 PDCD2L EIF3I GEMIN7 MSX2P1 TPX2 TRIAP1
ACTG1 XTBD1 RPP40 INTS5 HMCES MPV17L2 CDKN3 CKS1B SNRPA1 YRDC NCAPD2 DUSP14 HROB SNRPD3 CENPVL1 RP11-141O19.1 VPS25 TSR1 CHST10 CDCA2 NSDHL HNRNPK EI24 DCLRE1B HNRNPC
PRELID1 NUTF2 PCNA ARMC6 NAT10 VARS1 POMGNT2 SLC16A1 TOB2P1 OLA1 LMNB2 TMEM203 USP5 POLDIP3 ALG8 NOC2L RPUSD2 DPAGT1 YTHDF1 TUBB2A ABCE1 BOD1 ZC3HC1 CCDC86 SENP3
